Organism: Homo sapiens
Source: Enrichr library DisGeNET
Set type: genes associated with a disease
Resource: https://www.disgenet.org

Genes (9):
- ATP6V0A2 (ATPase H+ transporting V0 subunit a2)
- ATP6V1A (ATPase H+ transporting V1 subunit A)
- ATP6V1E1 (ATPase H+ transporting V1 subunit E1)
- FKRP (fukutin related protein)
- FKTN (fukutin)
- LARGE1 (LARGE xylosyl- and glucuronyltransferase 1)
- POMT1 (protein O-mannosyltransferase 1)
- POMT2 (protein O-mannosyltransferase 2)
- RELN (reelin)

Gene list: Thick cerebral cortex
